MYH13 (Homo sapiens): relations recorded in MSigDB transcription factor motif sets

MYH13 has its expression controlled by AR; ESRRA; FOXN1; MAFG; MTF1; MYOD1; NF1; NFE2L1; NR1H4; REPIN1; RXRB.